abnormality of erythrocytes
Homo sapiens, Harmonizome dataset GWASdb SNP-Phenotype Associations

An abnormality of erythrocytes (red-blood cells). (Human Phenotype Ontology, HP_0001877)

Link: http://jjwanglab.org/gwasdb/gwasdb2/gwasdb2/go_trait/HP:0001877
Set type: phenotype
Association: gene-phenotype associations by manual GWAS curation
Measurement: genetic association by data aggregation from genome-wide association and other genetic association studies

Genes (729):
TMPRSS6, HFE, NPRL3, CCND3, FAM234A, CARMIL1, CR1, DMGDH, USP49, CCDC162P, FRS3, ARK2N, CIMAP1B, PIEZO1, MED20, ACKR1, SLC17A1, SELENBP1, RCL1, HK1, SPECC1, SYCE2, GMPR, GCDH, PRKCE,
G6PD, SH2B3, SLC17A2, TRIM38, CALR, MYB, BHMT, PPCDC, HBS1L, ATXN2, TFRC, ABO, PRICKLE4, FARSA, LUC7L, MARCHF8, TFR2, H4C2, OR10Z1, THRB, RAD23A, NCAPH2, SPTA1, EPO, MPST,
PRKAG2, TST, SCGN, TRAF4, ALDH8A1, GIGYF1, LRRC47, TMEM50A, ERAL1, FAM222B, CCDC144CP, FBXO7, CEP104, HBB, MACO1, SCO2, TFEB, SH3GL1, OR6Y1, PTPN11, FNTB, TYMP, CIMIP4, GGT1, CA1,
CHAF1A, PHF12, ATP2B4, SURF4, ALOX5, UBTF, OR51B5, SLC17A4, NAA25, RTBDN, MAST1, H2BC1, LMF2, H3C2, RASA2, ACOXL, ANK1, SLC17A3, TMEM72-AS1, MAPT-AS1, BYSL, CRHR1, NRG4, AKAP10, MPP1,
DFFB, PLS1, MPND, TRIM58, HECTD4, BBS7, UBE2L3, KANSL1, UBXN6, SMOC1, ZAN, NUTF2, SMIM19, AKIP1, SPPL2C, CPT1B, AP3D1, SLC20A2, CR1L, RSRP1, P2RY6, ITPA, PLEKHM1, XRN1, BCL11A,
CACNA1C, DENND4A, DUS2, DENND2B, TMCC2, SKIC8, SLC4A1, PSMB10, MOG, TSNAXIP1, NFATC3, HCG9, TAL1, ACTL6B, PGS1, RANBP10, ATR, DNASE2, SLC12A4, MLEC, SBF2, CABP4, OBP2B, H1-2, CORO1B,
MAPT, ACADS, SCAMP2, SCAMP5, CABP2, DHRS13, AFF1, DDC, ZNF322, RPS6KB2, MAN2B1, KLHDC7B, SEZ6, CHKB, STX1B, EXOSC9, HLA-J, DOT1L, ARHGAP27, KLF1, MOSPD3, KCTD17, INTS14, DHDDS, NUP205,
PLIN4, EDC4, TSBP1, HLA-A, H4C3, NRIP3, TCAP, IKZF1, SETD1A, FGD5, H2BC5, UBE2E2, NSF, DSTYK, PLA2G15, FBXL19, RHBDF1, TMEM134, ADAMTS13, DPP8, UNC119B, NDUFV1, SESN1, UBE2Q2, MED25,
SYCE3, HSD3B7, ZFAND4, H2BC6, CEP57L1, TRIM10, H2AC1, SENP1, UGT2A3, AK9, ZDHHC19, TRIM40, ACAD10, BRAP, ASCL3, OR5V1, TRIM15, CUX2, FIG4, WNT3, TMEM9B, CNTN2, TTC28, ZNRF3, RBBP5,
RIPOR2, ARMC2, CDH3, PRR3, NCOR2, FBXL20, CDK12, YDJC, CACFD1, GFOD2, ALDH2, IGDCC4, AIP, EPHA6, ESR2, HAUS1, LOC100130987, SLC25A37, DOC2GP, ENKD1, TRIM14, SLC39A11, SMG9, ARHGEF17, CCNA2,
KCTD13, OR12D3, STKLD1, TAF8, HMGN4, FBXO24, PSORS1C3, CTF1, VPS13B, SLC24A1, ZBTB38, PPP1R1B, TIPARP, ADAMTS19, SLC39A9, ST3GAL3, RPL6, SLC22A12, H2AC4, RMND5A, PLA2G4A, ADAM12, KCNH1, NRXN2, BTN3A2,
BCL2L1, GK5, BBOF1, GLIS3, ZSCAN23, GSTP1, STARD3, CTNND2, NUDT19, TBX10, TMEM116, HLA-DQA1, SPIDR, ID1, MIR3193, HLA-C, EPHB4, USP22, ANK2, OR51F1, MREG, CSMD1, CBS, FN3KRP, UGT1A10,
ITPR2, SLC2A9, ABCB11, NEB, MCC, PLXDC2, DCP2, SCARA5, NEK11, PUM2, GCK, EDIL3, TTK, ERAP1, UBQLNL, HBG1, SEMA3E, APOBEC3B, WNK1, BCAT2, ARHGDIB, OR51B6, ERGIC1, HBBP1, PDCD11,
CALHM2, SSR1, TLCD3A, GEMIN4, LIPC, OR51E2, PSMD3, EBI3, ABCG2, WWOX, ALPL, PRCP, OR52I2, PNPLA3, GP1BA, CDKAL1, CDH13, GCKR, GPLD1, CAPN15, THPO, SLC14A2, TNFRSF13B, G6PC2, TIMM23,
CSNK2A1, MYO9B, PLXNA4, RYR2, SGCD, DOCK7, HBA1, TMEM79, ATP11AUN, OR51I1, SYNPO, SAMM50, CRIPT, RRM1, WDR72, STIM1, CDK6, YKT6, OTUD3, TERT, RPS11, XPO7, LRP2, SLC30A8, PCIF1,
NAP1L4, ATP6V1E2, TCF7L2, CETP, BAZ1B, RFX3, HBZ, MMP26, ITGA4, SYT9, POMGNT2, SCN2B, GALP, TNFRSF11A, ZNF804A, SLIT3, CDH9, CMTM8, MMP25, SMAD1, SCAND3, SULT1C5P, PHEX, HPCAL1, ST6GALNAC3,
ALX4, PHACTR1, HYKK, SGCZ, NTMT1, CDH26, CLEC12B, CACNA2D2, IFTAP, MAEL, UBN1, HK2, LOC643339, ATP6V0A4, PPL, EPAS1, PSD3, OCA2, LINC02389, PNMA2, NR1I2, HGF, PDGFRL, NLGN4X, PLEKHG1,
PIGF, MGAT5, SDHAP3, GYPC, MAST2, OLAH, NUDT8, SRGAP1, BMPR1A, MSRB3, MAP2K5, IL17RD, DIS3L2, SLC24A3, SEMA5A, NRXN3, UNC13A, DSCAM, MTHFD1L, CAMKMT, TMEM233, GRXCR1, CNNM1, PRMT8, CAB39L,
GALNS, PRKN, PLEKHA6, TCF7L1, ARHGEF3, USH2A, CNTN4, ASPDH, SPRED3, FAM53B, NRP1, MARCHF1, CAMK2D, WDR7, GRAMD1B, SNX29, PTGES, NUP35, NFASC, PARVB, PRDM16, DRD2, PLPP3, ASTN2, BABAM2,
CEP128, BANK1, ADH4, MED27, UNQ6494, ABCA1, PAX8, CSF3R, FSTL4, ARHGAP15, INTS13, USP43, IFNGR1, PALLD, CHADL, CIAPIN1, DTHD1, OTULIN, SLC38A7, NOSTRIN, AGAP1, PAX9, L3MBTL2, STON2, MAML2,
PACRG, RAD51B, SVIL, MTUS1, RBFOX1, PPP2R2C, PPM1H, RGS21, DUSP19, KCNK17, ASB2, DMRT1, MBNL2, SLC24A2, RNF220, PCCA, JAKMIP1, MTMR10, MEIS1, DLG2, MYO3B, LOC339529, KLHL33, HNMT, PHTF2,
CD200R1, APOC1, EXT2, POLR2C, CLVS1, SEZ6L, GRIK2, PPFIBP2, TSHZ2, STAC, WDPCP, UROC1, TRHDE, CWC22, DNER, OTX2-AS1, MYRIP, CRTAC1, NRG3, CSGALNACT1, C14orf132, DAO, HNRNPUL1, MDGA2, OSBPL6,
C8B, ZNF652, MECOM, LOC643542, SERGEF, GLDC, SULT1C4, RETREG1, CASP3, OR13D1, NDST4, NELL1, LINC00578, ACVR1B, OR2L13, IGF2BP3, TAFA5, DGKB, FXYD1, CHST11, NBEA, GABRG3, ACAN, PTPRD, CLSTN2,
TNIK, TBCA, OTOG, SLC16A9, LRRTM4, NRIP1, DPYSL2, LOC648987, EPHA7, LHPP, CFAP251, LOC400682, CPAMD8, ZNF329, NPM2, HIVEP3, ARSB, KCNQ3, FAM171A1, OPCML, LOC400927, GLYR1, AVL9, LINC01587, EP300,
CTBP2, HDAC4, THSD4, PRAMEF12, NCOA1, ITGA9, ATP6V1B2, SYT17, RTF2, DCLK1, ENTPD3, CEP63, ANP32CP, ANO6, FBLN2, TPM4, GPC6, FRMD4A, DHRS3, LOC100507424, NRXN1, SH3BP5, ZBP1, WWC1, LOC643770,
ATXN8OS, ITGA8, ADH7, DEPTOR, TIMP3, PRICKLE2, LARGE1, PIGB, DUOXA1, CCDC138, CEMIP2, LIMCH1, NAV2, LOC100128714, RFC2, PTPRM, COL26A1, IQSEC3, RNF212, PDE10A, GBE1, TDO2, FOCAD, HACE1, FXYD3,
DSCAML1, ABCB1, MYO19, CTNNA2, TMEM201, RIMS1, IGF1R, TCP11, DUOX2, CAPN2, FSTL5, OSBPL5, GSDMC, LTA, CFAP47, TLL1, MAP7, MCTP2, MAK, KDM4B, STK40, ZNF804B, DAB1, ABCA13, NT5DC3,
AKAP12, GRIA4, CDCP1, GABBR2, TMEM132D, KALRN, MKKS, SMARCA2, PDE4D, UBTD1, DAGLB, CNOT1, ZBTB20, RAB27A, DEPDC1B, KCNH5, SLC45A2, NFATC4, CRPPA, ARL15, SOCS5, MINDY4, FREM2, RPL34, PDE7B,
FAT3, FAM161A, DTX3L, CFH, FGFR2, URB1, C5, B3GAT2, ADRA1A, SLC4A7, RANGAP1, NUDT3, PHF21B, WHRN, ASRGL1, SORD, CDH22, TRAPPC9, MOV10L1, POU2F3, CCT4, ALG6, RNF181, MLX, HLTF,
SCN7A, PLA2G4C, QSER1, USP53
